abnormal axillary lymph node morphology
Mus musculus, Mouse Genome Informatics, Mammalian Phenotype annotations of single-gene genotypes

any structural anomaly of the lymph nodes located around the axillary vein that receive lymphatic drainage from the upper or forelimb, scapular region and pectoral region

Identifier: MP:0002340
Synonyms: axillary lymph node abnormalities
Parent terms: is a abnormal peripheral lymph node morphology
Child terms with annotated genes: absent axillary lymph nodes (10); enlarged axillary lymph nodes (5); small axillary lymph nodes (2)

Genes whose perturbation gives this phenotype (1):
- Runx1 (runt related transcription factor 1): Runx1<tm3Itan>/Runx1<tm3Itan> PMID:21178013

Further genes annotated to more specific terms (16):
Cebpb, Ctnnb1, Cxcl13, Cxcr5, Ikzf1, Il6st, Il7, Lta, Ltb, Map3k14, Nfkb2, Plcd1, Prkch, Tnf, Top3b, Tox
